Organism: Xenopus tropicalis
Source: Alliance of Genome Resources disease annotations
Evidence codes: IEA electronic annotation

Associated genes (1):
- mitf (melanocyte inducing transcription factor): implicated via orthology, IEA based on Mitf (Mmu)

Disease: ocular albinism with sensorineural deafness
An ocular albinism that is characterized by deafness and vestibular dysfunction and has material basis in digenic inheritance of a mutation in the transcription factor gene MITF on chromosome 3p13 and in the tyrosinase TYR gene on chromosome 11q14.3 that MITF regulates.
Identifier: DOID:0090100
Synonyms: autosomal recessive Waardenburg syndrome type 2, with ocular albinism; autosomal recessive Waardenburg syndrome type II, with ocular albinism; deafness and ocular albinism; digenic Waardenburg syndrome/albinism; digenic Waardenburg syndrome/ocular albinism; digenic Waardenburg syndrome type 2A with ocular albinism
Parent terms: is a ocular albinism 1; is a autosomal dominant disease; is a digenic disease; is a sensorineural hearing loss
